Myoblasts, Muscle
Mus musculus, singleCellBase

Papers: Degenerative and regenerative pathways underlying Duchenne muscular dystrophy revealed by single-nucleus RNA sequencing
Tissue: Muscle

Markers, PMID 33148801 (1):
- Megf10 (multiple EGF-like-domains 10)
